GO term: female pronucleus assembly
Species: Homo sapiens
Database: Gene Ontology annotations
Description: Assembly of the haploid nucleus of the unfertilized egg.
Identifier: GO:0035038
Parent terms: is a nucleus organization; is a organelle assembly; part of single fertilization
Aspect: biological process
Evidence codes: IEA electronic annotation; ISS sequence or structural similarity

Genes annotated directly (1):
- WEE2 (WEE2 oocyte meiosis inhibiting kinase): involved in, ISS; IEA
